cortisone reductase deficiency 1
Mus musculus, Alliance of Genome Resources disease annotations

A cortisone reductase deficiency that is characterized by failure to regenerate cortisol via the enzyme 11-beta-hydroxysteroid dehydrogenase which requires NADPH regeneration by hexose-6-phosphate dehydrogenase, resulting in ACTH-mediated adrenal hyperandrogenism. It has material basis in autosomal recessive inheritance of homozygous or compound heterozygous mutation in the hexose-6-phosphate dehydrogenase gene (H6PD) on chromosome 1p36.

Identifier: DOID:0090141
Synonyms: CORTRD1; H6PD-related condition
Parent terms: is a autosomal recessive disease; is a cortisone reductase deficiency
Evidence codes: IEA electronic annotation

Associated genes (1):
- H6pd (hexose-6-phosphate dehydrogenase (glucose 1-dehydrogenase)): implicated via orthology, IEA based on H6PD (Hsa)
